# nuclear polyadenylation-dependent antisense transcript catabolic process

Organism: Drosophila melanogaster
Source: Gene Ontology annotations
Aspect: biological process
Evidence codes: IBA biological aspect of ancestor

The chemical reactions and pathways occurring in the nucleus and resulting in the breakdown of an antisense transcript, initiated by the enzymatic addition of a sequence of adenylyl residues (polyadenylation) at the 3' end the target antisense transcript.

Genes annotated directly (1):
- Rrp6 (Rrp6): involved in, IBA

Identifier: GO:0071040
Parent terms: is a antisense RNA transcript catabolic process
